# hsa-miR-181b

Organism: Homo sapiens
Source: Harmonizome dataset TargetScan Predicted Conserved microRNA Targets
Set type: microRNA
Association: target gene-microRNA associations predicted using conserved miRNA seed sequences
Measurement: association by computational motif search

Genes (1180):
CHMP1B, TMEM165, MARK1, SLC25A37, HMBS, NR6A1, ITSN1, RPS6KB1, HOXD1, APOO, NEK7, CDON, IPO8, AFG3L2, PPIP5K2, FLT1, PALS1, ETV6, ZFP82, HSP90B1, MUC22, NUDT12, YLPM1, YTHDC2, ATM,
E2F5, C2orf69, PROX1, RALGAPB, TNFRSF11B, RLF, PHACTR4, NKAIN2, BLOC1S6, ADARB1, VHL, CBX4, DNAJC13, FHDC1, KLHL2, TNF, PRDM4, ZFP62, MED8, ST8SIA4, ZNF568, TXNDC15, ZFP36L1, LMBRD2, ZNF699,
POLQ, BHLHE40, GPR137C, CPNE2, LYRM1, KLF15, SLC4A10, SIN3B, HCN1, ZNF571, NLN, PDCD6IP, SYNPR, OTUD4, NCOA2, IPMK, TRAK1, TMEM131, ZNF781, ZNF136, HEMGN, BAG4, KANK1, AP1S3, OTOGL,
KLHL29, TRIM71, GAD2, DNAJA4, MYO1E, ZFP36L2, ADAMTSL1, PRTG, OSBPL3, TMF1, SPRY4, PPARA, SIK3, TENT4B, LRBA, HOXC8, S1PR1, PRKCD, IL2, PI4K2B, GSE1, TBC1D24, RAB27B, CDYL, ZFP14,
BRWD1, CNKSR3, LRRC32, NPEPPS, ACAP2, CLASP1, ZNF562, TXNDC12, RNF34, TBC1D4, PARM1, KMT2A, PAX9, SERPINE1, FGD4, TOM1L1, SRSF7, RBBP7, C2CD5, CLVS1, SEMA4G, ZNF527, CAMKK1, ADCY1, SLA,
TRIM2, CBX7, SAMHD1, EXOSC3, CBFA2T3, CCNK, ABI3BP, TNS1, CBLB, PNISR, FAM3C, CCL8, ZNF800, CPT1A, EPC2, ZBTB43, PPFIA1, DHX57, ADAMTS5, ZNF780A, EIF4A2, FIGN, INO80D, ESM1, SH2B3,
USP42, LNPK, EPB41L3, SIPA1L2, TADA2B, KIAA1549L, BRD1, PUM1, SLC35E1, TMEM87B, BMP3, SEC24C, FNBP4, MIER3, BAZ2B, CAPRIN2, CAPRIN1, METAP1, ANO1, SLC2A3, HEY2, RNF144B, BEND3, KATNBL1, RNF125,
MIDEAS, FHIP1B, PHLDA1, BAIAP2, PITPNB, ACVR2B, USP33, IGSF11, SLC7A6OS, TOGARAM1, EN2, GCC2, MCC, RFTN2, TGFBRAP1, ARHGEF3, LOX, CCNT2, RNMT, MTMR10, GPSM1, DDX3X, USP47, BTBD3, HOXA11,
EVI2A, UNC5A, TRNP1, KCNA1, PLCL2, PAWR, GRK2, TIMP3, SLC7A2, RAD21, PPP1R12B, IGF2BP2, NWD2, MPP7, CDC73, TNS3, TTC39B, LCLAT1, JAZF1, PHTF2, MVB12B, C3orf62, HOXA1, TCERG1, PDXDC1,
PTPN9, CTDSPL, ZNF563, DERL1, LGALSL, ZFAND6, SIRT1, COL16A1, UBP1, RNF13, ADGRB3, TBC1D1, SSX2IP, BCL2L11, RBM26, SCN9A, TMEM64, MKRN1, SYNC, RORA, ZMYND11, PPP1R3B, SLC19A2, GPD2, MAP2K1,
NOVA1, TSC22D2, RSPO2, LMO3, GSKIP, SLC26A4, WDR82, RLIG1, DDIT4, EED, DCLK1, HS3ST3A1, TBPL1, LIN28A, CARD11, KCNH1, CDC14B, GRM5, PBX3, LEMD3, PPP2R3A, TGFBR1, SLC16A6, G3BP2, MECP2,
ZNF439, CLIP1, ING5, SRPK2, MED26, GOT2, LIF, NPTXR, TMEM94, CYP26B1, SCD, FBXO34, RNF145, DCAF16, STC2, MBLAC2, CD4, ENPP1, ZNF594, CCNG1, ZIC3, CNOT1, SOCS4, PDPK1, GATA6,
MTF2, SUDS3, ITGA3, CLMN, PDAP1, IL1A, DORIP1, ABTB2, KLF6, SOWAHA, CDH8, PIK3C2A, ADAMTS18, SMCO1, ANKRD44, RASSF1, ZNF345, GPD1L, PLEKHJ1, OSBPL8, LMO1, TCF7L2, KALRN, AKAP7, CREBRF,
TNPO1, DIP2B, USP9Y, AFTPH, UBE2B, RPS6KA3, ZNF814, TBL1XR1, ACSL1, ZIC2, FAM13B, ZDHHC3, HS6ST1, POM121, GRB10, PLAU, ANKRD13C, SLITRK1, MTURN, TRARG1, CD69, MFSD6, BIRC6, SPECC1L, PKP2,
MADD, SLC26A9, POM121C, HECA, SLC18B1, CDC42BPA, PLEKHA3, NR1D2, LPCAT1, ADARB2, USF3, MAMDC2, KCNH8, WDR20, SFMBT1, ATP11C, C6orf62, PKNOX2, DEPTOR, MOSPD1, LRRN1, PAM, PTGR2, UBE3C, AKIRIN1,
RAP1B, RECK, PDGFRA, ZNF654, INPP5E, MAGOHB, MB21D2, LARP4, MBTPS2, GABRA1, AAK1, ELAVL4, ATP2B1, CNTN4, TGIF2, PCSK1, ABI1, ARNT2, JCAD, DNAJC21, XIAP, XPO7, TUSC3, ZNF468, PPP3R1,
DNAJC3, IQCJ-SCHIP1, SCHIP1, YWHAG, ZC3H6, NIPBL, ANKRD33B, APBA1, CCNJ, PDE5A, PTBP2, SLC66A2, BRAP, RAB3IP, ARSJ, CNTNAP2, ACVR1C, ZNF780B, SLF2, CDKL2, CALM1, ENTPD6, RABGEF1, FBXO41, KRAS,
GPBP1, MME, HMGB2, DPYSL2, GLIS3, SPP1, DOCK4, ATXN7, PCDHB6, FHIP1A, PHACTR2, CSNK1G1, CRISPLD1, INO80, PBX1, GID4, E2F7, PLEK, ARL5A, CUL5, CREBZF, SLC12A5, TMEM196, DPY19L2, CTTNBP2NL,
SMAD7, GREM1, IRS2, HAUS3, ARHGEF7, RYR3, ZNF280D, HCN2, SEMA3B, TBC1D9, ZNF449, KCNA4, CBLL1, RBM25, NIPAL4, MAP3K10, NAALADL2, NFATC2IP, WDFY3, NEURL1B, DAZAP2, GALNT16, TXK, SUSD6, PGAP1,
ATP1B1, RASSF10, MYBL1, SRSF5, LRP12, PRKCE, DMXL2, CEP135, MIGA2, RNF182, DOCK7, ZNF33B, CAMTA2, PALM2AKAP2, VAX1, MBOAT2, IPPK, SECISBP2, WHAMM, CHD9, TNFAIP1, MTMR9, ATP2B3, FOXK1, TOR1AIP2,
CARM1, SLC25A4, PRRC2C, C1GALT1, MEGF10, SLC7A11, MAPK1, TMEM132D, PAFAH1B1, RALA, MEST, ATP2A2, STC1, LBR, LCORL, ZSWIM1, KCNQ5, BCLAF1, NOTCH2, CA5B, EPHA5, FAM135A, CDH13, SPIRE1, GRM1,
RALGAPA2, DENND5B, KREMEN1, SEMA3C, ADAM11, ZNF83, KLHL42, STK10, KCNMA1, ZNF704, TBCEL, NFAT5, UBR2, EN1, MLF1, RASSF8, PACS2, CD163, ADO, GOLGA1, EIF2AK1, RAB11A, PRKN, CDS2, MKLN1,
ANAPC16, CCN1, THBS4, PABIR2, ARL1, TMEM178B, SFRP4, CSNK1G3, IQSEC2, DYRK2, CLCC1, KPNB1, ECT2L, CALCR, METAP2, COMMD6, DUSP5, PHOX2B, ADCY9, RIN2, HS6ST3, COPS2, FBXO45, B4GALT1, SLC10A7,
HEPHL1, ZBTB34, WSB1, ETNK1, KMT2C, HEXIM1, MEF2A, DCBLD2, ZNF200, AKAP6, CCDC92, ILF3, SLC38A2, MYCBP2, TUBB, TMEM132B, ZFP30, FNDC3A, ZBTB33, BACH2, TMEM9B, GLS, SLC9A6, ATP2B2, LIN28B,
TMEM47, CHIC1, SFR1, KIF3B, YTHDF2, SF1, PRIMA1, GALK2, WNK1, NOL8, RNF41, TOX, SETX, TAF9B, UBN2, NUCKS1, DEK, ACVR2A, ACAN, PRDM1, FBXL17, AFAP1, DUSP10, SOX6, PAPOLG,
KBTBD7, PIAS3, MNX1, GRM7, C6orf89, GRIA2, PJA2, ZCCHC3, AP1AR, TNP1, FOXP1, ATMIN, RCOR1, CNR1, TRAK2, SEL1L, KLHL3, GNG2, RORB, TMX3, ATP8A1, SIX2, ERI1, MIP, DIP2C,
MAPT, NPTN, PRKG1, PEAK1, TRPM3, RP2, TENT5C, PTPRE, USP15, MBOAT1, NSG1, HYOU1, MAP3K2, NCALD, CDX2, HSPA5, CCP110, EPHA4, EGR2, CAMK2G, EMX2, POC1B-GALNT4, GALNT4, YY1, NAB1,
FAM171A1, CD2AP, PIK3R3, LGI2, TMEM71, EMSY, AHNAK, USP6NL, TMCC1, KPNA4, DLG2, BLTP3A, DNAJB1, GRIK2, EPS15, NRXN1, CAMSAP2, UBE2W, PRICKLE2, LRRC8D, DNAJC5, MTMR12, SEPTIN11, MAP1B, KLF3,
SNN, GDPD1, ATXN3, TMEM151B, QKI, TSGA10, SEPTIN3, RAD23B, TANC2, ZZZ3, ARID2, DDX3Y, THBS2, CALR, JARID2, RBAK, FOS, SLC6A2, TBL1X, CNOT2, NLK, STIM2, CNKSR2, LMTK2, CBFA2T2,
SS18L1, PLAG1, PLPP3, GAS7, ANXA11, MEX3B, RUNX1, XRN1, MINAR1, IMPG2, GPCPD1, GRID1, ZNF655, SPAG9, CREB1, ATP8B1, WSB2, ZDHHC7, PANK3, VCAN, GDI1, SHOC2, GOLM2, FAM234B, CECR2,
STAU1, PODXL, ITGA6, PCDHAC2, PCDHAC1, PCDHA10, PCDHA11, PCDHA12, PCDHA13, H3-3B, TRRAP, HOXB8, MTCL1, GNAO1, SRF, PCDHA2, PCDHA3, PCDHA1, PCDHA6, PCDHA7, PCDHA4, PCDHA5, PCDHA8, PCDHA9, USP8,
UBE2J1, ITGB8, RAB3IL1, CHD1, TTC39A, ZNF664, PAK5, CUL3, SRGAP1, BMPR2, AP1G1, APLP2, APH1B, FKBP1A, ZNF652, KLHL5, TM9SF3, PDE10A, CYLD, MBNL1, PTEN, CPEB4, ZFHX4, TEAD1, YTHDC1,
SIX4, ELAVL2, JADE2, ANP32A, NMT2, AGO4, PNRC2, YWHAZ, SOX5, MAP1A, YWHAB, LRRK2, TM9SF4, MTX3, ADM, PKNOX1, ARF3, ANKFY1, RAI1, KCNK10, SMCO4, IGF2BP3, NBEA, GLCCI1, RPS6KC1,
DLGAP2, SAMD4A, ERF, OGT, ADAMTS19, C8orf44-SGK3, SGK3, BAZ2A, ACER3, LMX1A, CAMSAP1, TARDBP, CHD7, ZNF697, CUL4A, MBNL2, PLPPR4, SRGAP2, PDIK1L, FBXO11, MAB21L2, ZKSCAN1, DMTN, CDC27, SLC25A25,
ST8SIA3, RAPGEF2, TBC1D14, LHFPL3, GAL3ST3, INPP5A, ROBO2, RBM22, MOGS, NAP1L5, ZFAND5, SENP1, SHC3, TAB3, PHKA1, MCUR1, ATG7, KRABD4, CHMP3, BCL9, NMT1, TTBK1, TBC1D2B, TAFA2, GNB4,
MINK1, AGFG1, TGFBR2, RNF103-CHMP3, CDK8, PPP6C, EGR1, CSRNP3, PSAP, TRERF1, FUZ, ELN, DDX5, MAP3K3, USP13, RNF43, ZBTB4, SACM1L, WSCD2, GIGYF1, PPM1B, SOCS3, LRRFIP1, SLIT1, RNF8,
MOSPD2, DPP6, SOS1, SAMTOR, SMAD2, KIAA1549, IPO5, AFF1, ERLIN2, GPR26, NR3C1, SAMD12, PICALM, SLAIN2, MED12L, EPB41, SEZ6L, EEIG1, RAN, GRK3, LIMS1, MYNN, RNF2, SGTB, POLA1,
CCDC117, ATG2B, PPP2R5E, L1CAM, SLC9A8, ARHGEF37, LRP4, UBL3, MAEA, ARRDC3, SELENOI, BMF, PAK4, GCNT2, TLL1, FAM222B, CPD, KCNJ10, NR4A3, PCGF2, ATP8B2, EML1, ADAMTS1, RASL10B, GAPVD1,
PGRMC2, HS2ST1, SLC35F1, FRYL, NRP1, CCDC184, PROSER1, BICDL1, LNX2, NDRG2, NKX3-2, RGMA, LTN1, FMR1, ZCCHC14, ONECUT2, TRPM7, CCDC85A, CREBL2, RANBP3, MCL1, UNKL, ARL3, PDCD4, FAM120C,
GRIK3, MMP14, LYPLA2, PEG3, NOL4, SEMA4C, SYT3, TRIM3, CLUH, NUS1, ETS1, MAP3K9, ATF7, ARF6, EPB41L4B, NUFIP2, BPTF, CYRIA, NMNAT2, MSI1, NAA15, MEGF9, ENAH, TAOK1, RBM47,
VGLL4, ENOX2, PAG1, AK3, ZNF292, EYA3, GFPT1, PKDCC, VANGL1, FBXO33, HLF, EDAR, CBX5, CEBPA, PAFAH1B2, EPN2, IGDCC3, KITLG, NSD2, MAPK1IP1L, PHF2, STRN, FGFR3, YOD1, TRANK1,
FAR1, MYH10, YTHDF3, DIP2A, ELAPOR2, DCP2, ZNF470, KPNA1, TLK2, CRIM1, ZNF236, ATXN1, WDR37, SASH1, ASIC1, OTULIN, HAND2, SPTY2D1, MARCKS, QSER1, HIC2, ESR1, RMND5A, MSL2, ARFGEF3,
CTNND1, LUZP1, ZNF618, DNAL1, BCL2, FIGNL2, RAB8B, DCP1A, LCOR, NEO1, USP9X, RIMKLB, SLITRK4, LAMC1, PPP1CB, NFIB, HECW2, CACNA2D2, LPP, CTIF, FAM216B, ZEB2, MYCBP, MBD2, SERTAD2,
HAPLN1, PI4K2A, GLI2, KCMF1, CCDC6, MAP4K4, GABRA4, NEXMIF, MOB3B, UNC80, MKNK2, DGCR2, CCDC141, SEMA4F, SH3GLB1, HIPK2, FRS2, BCR, RPS6KA6, ANKRD50, OTUB2, ZBTB21, PAN3, LPCAT2, RAB3GAP2,
RALBP1, MGA, RIMKLA, KCNN3, MID2, ERG, MTPN, TMEM135, LIMCH1, SLC25A53, DTNA, RTKN2, BNC2, PHIP, SLC7A1, THRB, CELSR3, NUDT21, RRP15, HYCC2, LRP6, KCTD10, PGR, LIN7C, ERMN,
PURB, SHE, PHLPP2, YIPF6, CXADR, PTBP3, LPGAT1, RASSF2, NR2C2, TGFBR3, ZNF280B, RAB11FIP2, MEX3A, RASAL2, TULP4, COL5A1, KIF1C, PPP1R2, NAA50, EGR3, TMED5, GATC, TUB, POU2F1, SLC25A36,
TRDMT1, GXYLT1, ANKRD12, SRCIN1, PHC3, PTGR3, RNF169, ATP11A, HTT, PLCXD3, RLIM, SBNO1, RUBCN, PIP4K2B, TNRC6B, KIF1B, ANK1, SCAI, KDM5A, ZBTB41, ZNF81, CNOT6L, CASP10, NEGR1, ABL2,
MFAP3L, TMEM127, CPSF6, PRLR, MTF1

Link: http://www.targetscan.org/cgi-bin/targetscan/vert_70/targetscan.cgi?mirg=hsa-miR-181b
